# intestinal atresia

Organism: Mus musculus
Source: Rat Genome Database disease ontology annotations
Evidence codes: IAGP association of genotype and phenotype; ISO sequence orthology

Congenital obliteration of the lumen of the intestine, with the ILEUM involved in 50% of the cases and the JEJUNUM and DUODENUM following in frequency. It is the most frequent cause of INTESTINAL OBSTRUCTION in NEWBORNS. (From Stedman, 25th ed)

Genes annotated directly (4):
- Cenpf (centromere protein F): ISO from ClinVar PMID:25741868
- Fgf10 (fibroblast growth factor 10): IAGP from MouseDO
- Fgfr2 (fibroblast growth factor receptor 2): IAGP from MouseDO
- Iars1 (isoleucyl-tRNA synthetase 1): ISO from ClinVar PMID:25741868

Further genes annotated to more specific terms (10):
- Aldh1a2 (aldehyde dehydrogenase family 1, subfamily A2)
- Amer1 (APC membrane recruitment 1)
- Gata6 (GATA binding protein 6)
- Glyr1 (glyoxylate reductase 1 homolog (Arabidopsis))
- Kdm5c (lysine demethylase 5C)
- Med12 (mediator complex subunit 12)
- Mycn (Mycn proto-oncogene, bHLH transcription factor)
- Pi4ka (phosphatidylinositol 4-kinase alpha)
- Rfx6 (regulatory factor X, 6)
- Ttc7 (tetratricopeptide repeat domain 7)

Identifier: DOID:10486
Synonyms: apple peel intestinal atresia; apple peel small bowel syndrome; Apple Peel Syndrome; Apple Peel Syndromes; Congenital Intestinal Atresia; Congenital Intestinal Atresias
Parent terms: is a intestinal disease; is a Digestive System Abnormalities
Child terms with annotated genes: duodenal atresia (8); Stromme syndrome (1); multiple intestinal atresia (1); Gastrointestinal Defects and Immunodeficiency Syndrome 2 (1); Martinez-Frias Syndrome (1); Mitchell-Riley Syndrome (1)
